# response to pheromone

Organism: Caenorhabditis elegans
Source: Gene Ontology annotations
Aspect: biological process
Evidence codes: IEA electronic annotation; IMP mutant phenotype

Any process that results in a change in state or activity of a cell or an organism (in terms of movement, secretion, enzyme production, gene expression, etc.) as a result of a pheromone stimulus.

Genes annotated directly (5):
- daf-22 (Non-specific lipid-transfer protein-like 2): involved in, IMP PMID:19496754
- dhs-28 (Ketoreductase domain-containing protein): involved in, IMP PMID:19496754
- snet-1 (Protein snet-1): involved in, IMP PMID:20929849
- T04F8.2 (GPR180/TMEM145 transmembrane domain-containing protein): involved in, IEA
- tmem-145 (GPR180/TMEM145 transmembrane domain-containing protein): involved in, IEA

Further genes annotated to more specific terms (3):
- daf-7 (Dauer larva development regulatory growth factor daf-7)
- daf-3 (Smad protein daf-3)
- srx-43 (Serpentine receptor class X-43)

Identifier: GO:0019236
Synonyms: pheromone response
Parent terms: is a response to chemical
Child terms with annotated genes: cellular response to pheromone (3)
